Kinase: YES1 (YES proto-oncogene 1, Src family tyrosine kinase)
Organism: Homo sapiens
Source: KEA3, HIPPIE library
Content: binding partners from HIPPIE

Interacting proteins (165):
ABI1 ABL1 ACBD7 ACSL3 ACTN1 ADAM12 ADAM15 AIP ANKRD12 ANLN AR ARRB1 ATP6V1E1 BCAR1 BECN1 C1orf94 C1QL4 CAPG CBL CBLB CCNL2 CCR1 CD2AP CD36 CDC37
CDC42 CDCP1 CDH1 CDK9 CDKN1B CRK CSF1R CTNNB1 CTNND1 CTTN CUL7 CYP2S1 CYP51A1 DAPP1 DBN1 DLG4 DOK1 DUSP22 DVL2 DYNLT1 EGF EGFR ELAVL1 EPHA1 EPHA3
EPHA7 EPHB2 ESR2 FAF2 FAS FASLG FER FGFR1 FGR FLOT1 FLT1 FLT3 FN1 FUNDC1 FXR2 FYN FYTTD1 G3BP1 GAB1 GJB7 GP6 GPR35 GRPEL2 HEXIM1 HOXB5
HSP90AA1 HSP90AB1 IL7R ILF2 ITGB3 ITGB4 JAK2 JSRP1 KDR KHDRBS1 KIFAP3 KIT KRAS KSR1 LAMP1 LARP7 LCK LIMA1 LIMCH1 MAPK14 MAPRE1 MED21 MED28 MET MST1R
MYH9 NCK2 NCSTN NEDD4 NFKBIA NGEF NHERF1 NIF3L1 NPHS1 NSUN2 OCLN OCRL OGT OLIG1 PAK2 PAK4 PAN2 PCDHGC3 PDCD6IP PDGFRB PDLIM7 PECAM1 PLCG1 PLCG2 PLEKHA7
PPP1CB PRUNE2 PSMA1 PTEN PTK2 PTPN11 PTPRE RAD18 RAPGEF1 RASA1 RPL10 RRAS SERPINB2 SLC16A14 SLC25A11 SLC25A41 SLC30A4 SNAP23 SOCS3 SOS1 SPRR2A SRC SSBP3 THAP1 TMEM17
TMEM185A TNK2 TP53BP2 TRAF2 TRAF6 TRPV4 TSR1 TYRO3 VAV2 VCAM1 YAP1 YES1 ZAP70 ZBTB8A ZNF512B
